neuron projection guidance
Gallus gallus, Gene Ontology annotations

The process in which the migration of a neuron projection is directed to a specific target site in response to a combination of attractive and repulsive cues.

Identifier: GO:0097485
Synonyms: neuron process guidance; neuron protrusion guidance; neuronal cell projection guidance
Parent terms: is a neuron projection development; part of neuron projection morphogenesis
Child terms with annotated genes: axon guidance (135); sympathetic neuron projection guidance (1)
Aspect: biological process
Evidence codes: IBA biological aspect of ancestor; IEA electronic annotation

Genes annotated directly (2):
- EPHA4 (EPH receptor A4): involved in, IEA
- PLXNA1 (plexin A1): involved in, IBA

Further genes annotated to more specific terms (134):
SEMA3B, NPTN, CYFIP1, ANK3, NEO1, UNC5D, PTK7, DSCAM, SLIT2, LOC101748153, SEMA4B, NTN3, CNTN2, LAMA1, KALRN, LAMC2, TRIO, LAMA5, OTX2, UNC5A, CNTN6, L1CAM, NTN4L, ROBO3, LHX9,
BOC, SEMA6A, VASP, NRP1, SEMA6D, NELL2, ROBO4, NFASC, GDNF, RAC1, CNTN4, LGI1, EPHA6, ECE1, FLRT3, LAMA3, A0A8V0YGL6, SEMA3D, MYCBP2, NFIB, WIPF3, EPHA3, SEMA6B, LAMB2, NEXN,
SEMA4D, HMCN1, HOMER3, NTN4, GAP43, SEMA7A, PRTG, USP33, UNC5C, GATA3, ENAH, PPP1R8, EDN3, LAMC3, EPHB6, MDGA1, EPHB3, TUBB3, NRCAM, RELN, DRAXIN, TENM1, UNC5B, EPHA7, SEMA3A,
CSF1R, VANGL2, EPHA10, EPHA2, LAMA2, PALLD, ADAM17, EN2, SEMA3E, SEMA6C, LOC101750972, SEMA5A, EPHA5, FOXP1, DAG1, SEMA5B, EFNB1, A0A8V0ZAN4, ALCAM, CDK5R1, P09652, LAMC1, DSCAML1, SLIT3, CHN1,
SEMA3DL, EPHB1, LAMB1, RNF165, TENM2, SMO, CDK5R2, FZD3, RIC1, PTPRO, NTN1, LHX1, BSG, LOC100858919, LOC107049953, Q90610, LAMB4, ROBO1, EPHA8, EFNA5, EPHB2, PLXNA4, CYFIP2, NRP2, CNTN1,
SLIT1, SEMA3F, SEMA3C, SEMA4G, EFNA2, NOTCH1, LAMA4, SEMA3G, SHH
